GO term: excitatory chemical synaptic transmission
Species: Sus scrofa
Database: Gene Ontology annotations
Description: Synaptic transmission that results in an excitatory postsynaptic potential.
Identifier: GO:0098976
Parent terms: is a chemical synaptic transmission
Aspect: biological process
Evidence codes: IEA electronic annotation

Genes annotated directly (1):
- PVALB (parvalbumin): involved in, IEA
